Organism: Homo sapiens
Source: Enrichr library ARCHS4 TFs Coexp
Set type: genes whose expression correlates most with the named gene across public RNA-seq samples
Resource: http://amp.pharm.mssm.edu/archs4

Genes (299):
AC005014.5, AC007318.5, AC008155.1, AC009299.4, AC010091.1, AC079248.1, AC079753.4, AC096921.2, ADGRF2P, ADRB3, AKAP3, AKNAD1, AKR1B15, AL023806.1, AL136097.1, AL138479.3, AMPD3, ANKLE1, ANKRD13C-DT, ANTXRL, ARF3, ARL10, ARPIN, ATXN3, BAG6,
BEGAIN, BEST1, BMF, BTBD19, C10orf53, C9orf152, CAAP1, CAPN13, CATSPERD, CCDC116, CCDC187, CCN5, CD180, CDH26, CDH8, CDK15, CDY4P, CFAP144P1, CFAP99, CHRNA2, CHRNB1, CLPTM1L, CMIP, CROCC2, CSNK2A3,
CTA-246H3.8, CTAGE1, CTC-281F24.3, CTD-2008P7.6, CTD-2017C7.3, CTD-2318O12.1, CTD-2410N18.1, CTD-2562G15.2, CTD-3148I10.9, CYCSP10, CYP11B1, CYP4F11, DCAKD, DCDC2C, DGKA, DGKB, DLGAP3, DRC5, EFHC1, EXOC3L4, FAAP20, FAM120C, FAM163A, FAM167A, FAM169BP,
FAM180B, FAM209B, FAM241A, FAM27D1, FAM27E2, FAM27E3, FAN1, FBXL2, FLT1, FOXL2NB, GABRB2, GABRE, GLP1R, GLRA3, GNG7, GOLGA2P11, GPX6, GRM2, GTF2F1, GTF2H2, GTSF1L, HCG4P11, HMOX1, HNRNPA3P15, HNRNPDP1,
HOXB13, HOXD4, HSFY1P1, HSP90AB2P, HTR3E, IPO7P2, KANSL1, KASH5, KCNA6, KCNJ5, KCNK10, KIF6, KLF2P4, KLHL32, KRT16P2, LASP1NB, LHFPL5, LHFPL6, LINC02898, LPO, LRFN1, LRRC37A11P, LRRC37A9P, LRRC74A, LRRC74B,
LRRC77P, LRRK1, LY6G6E, MACC1, MAPK10, MARCHF3, MAS1, MATN1, MC2R, MCM8, MROH2B, MROH7, MRPS18AP1, MS4A2, MTAP, MTND5P12, MTND5P13, MTND5P19, MTND6P5, MUC15, MUC3A, MYH15, NBPF9, NDP, NHSL2,
NLRP11, NMRK1, NOC2LP2, NPIPB7, NPM1P12, NR2E1, NR2F2, NSUN4, NTRK1, NUP98, ODAD2, OR2H1, OSBPL2, PABPC1L2A, PARP11, PBX1, PCSK1N, PDE10A, PHACTR2P1, PHB1P12, PHEX, PHKA2, PKNOX1, PLA2G7, POFUT3,
POU2AF1, PPEF1, PPFIBP2, PPP1R1C, PRDM11, PRDM6, PRKXP1, PRM1, PRM2, PSG10P, QTRT2, RACGAP1, RASGEF1A, RD3, RFPL3S, RGR, RNASE11, RNASEH1P2, RNF148, RNF7P1, RP1-130L23.1, RP1-97D16.1, RP11-1109M24.13, RP11-1109M24.14, RP11-12A20.4,
RP11-12A20.6, RP11-12A20.7, RP11-1379J22.7, RP11-157L3.11, RP11-166B2.1, RP11-216M21.1, RP11-244K5.6, RP11-272L13.4, RP11-350E12.5, RP11-356I18.1, RP11-378J18.10, RP11-419L20.2, RP11-420A21.1, RP11-432M8.5, RP11-434D2.9, RP11-451F14.1, RP11-452D2.2, RP11-47I22.4, RP11-526D8.7, RP11-527L4.9, RP11-536C10.3, RP11-548K12.1, RP11-574E24.3, RP11-632K20.6, RP11-693N9.2,
RP11-697H10.1, RP11-73E6.2, RP11-798K23.3, RP11-822E23.6, RP11-823P9.3, RP11-98J23.1, RP3-393P12.1, RP3-437C15.1, RP4-576H24.2, RPL23AP35, RPL23AP66, RPS6KL1, RPSAP52, RSPO4, RUNDC3B, S100A11P2, SACK1C, SCAP, SCB-64M4.1, SCGB2B2, SCGB3A2, SEC14L1, SEPTIN4, SERBP1P5, SHANK1,
SHISA9, SHISAL2A, SLC44A3-AS1, SLC4A5, SMAGP, SMCO4, SMG1P7, SPATA12, SPATA2P1, SPATA31A3, SPATA31A6, SPATA31D1, SPATA31D4, SPATA31D5P, SPATA31F2P, SPATA6, SPPL2C, SSMEM1, SSX13P, SSX2, SSX2B, SSX7, STAG3L3, SYT2, SYTL4,
TFAP4, THAP12P9, TMCO2, TMEM127, TMEM178B, TMEM255B, TMEM31, TMPRSS13, TNFRSF13C, TRBJ1-3, TRBV10-1, TREML2, TREML4, TRIM42, TTC7B, TXNDC2, U51561.1, UGT1A7, USB1, VPS36, WNT9A, XDH, YJEFN3, ZSWIM8

Gene list: FOXI2 human tf ARCHS4 coexpression
